KBTBD3 (Homo sapiens): relations recorded in MSigDB transcription factor motif sets

KBTBD3 has its expression controlled by PAX4; SP1.